GO term: ESCRT I complex
Species: Nakaseomyces glabratus CBS 138
Database: Gene Ontology annotations
Description: An endosomal sorting complex required for transport. It consists of the class E vacuolar protein sorting (Vps) proteins and interacts with ubiquitinated cargoes.
Identifier: GO:0000813
Parent terms: is a ESCRT complex; is a membrane protein complex; part of endosome membrane
Aspect: cellular component
Evidence codes: IEA electronic annotation

Genes annotated directly (1):
- CAGL0K00869g: part of, IEA
